# branched-chain amino acid biosynthetic process

Organism: Candida tropicalis MYA-3404
Source: Gene Ontology annotations
Aspect: biological process
Evidence codes: IEA electronic annotation

The chemical reactions and pathways resulting in the formation of amino acids containing a branched carbon skeleton, comprising isoleucine, leucine and valine.

Genes annotated directly: acts upstream of or within, IEA (4):
- ILV2 (acetolactate synthase catalytic subunit)
- ILV3 (dihydroxy-acid dehydratase)
- ILV6 (acetolactate synthase regulatory subunit)
- ILV5 (ketol-acid reductoisomerase)

Further genes annotated to more specific terms (6):
HOM2 ILV1 LEU1 LEU2 LEU4 LEU42

Identifier: GO:0009082
Synonyms: branched chain family amino acid anabolism; branched chain family amino acid biosynthesis; branched chain family amino acid biosynthetic process; branched chain family amino acid formation; branched chain family amino acid synthesis
Parent terms: is a branched-chain amino acid metabolic process; is a carboxylic acid biosynthetic process
Child terms with annotated genes: L-leucine biosynthetic process (4); L-valine biosynthetic process (2); L-isoleucine biosynthetic process (3)
